# positive regulation of endothelial cell proliferation

Organism: Xenopus tropicalis
Source: Gene Ontology annotations
Aspect: biological process
Evidence codes: IBA biological aspect of ancestor

Any process that activates or increases the rate or extent of endothelial cell proliferation.

Genes annotated directly (2):
- gdf2 (growth differentiation factor 2): involved in, IBA
- mydgf (myeloid-derived growth factor): involved in, IBA

Further genes annotated to more specific terms (2):
aplnr jcad

Identifier: GO:0001938
Synonyms: up regulation of endothelial cell proliferation; up-regulation of endothelial cell proliferation; upregulation of endothelial cell proliferation
Parent terms: is a regulation of endothelial cell proliferation; is a positive regulation of epithelial cell proliferation
Regulates: positively regulates endothelial cell proliferation
Child terms with annotated genes: positive regulation of blood vessel endothelial cell proliferation involved in sprouting angiogenesis (2)
